bromovanin
Homo sapiens, Harmonizome dataset CTD Gene-Chemical Interactions

Link: http://ctdbase.org/detail.go?type=chem&acc=C515564
Set type: chemical
Association: gene-chemical associations by manual literature curation
Measurement: association by literature curation

Genes (127):
GNB2 SEPTIN7 NUCLEOLIN PPIA RBM8A KRT8 TUBA3E DDX17 HMGA1 ISY1 GMPS HSP90AB1 TAGLN2 SH3D19 FUBP3 PYGM FKBP4 SMARCE1 ITPR1 FAM50A HSP90AA1 SPAG9 RACK1 HSPA2 YWHAG
ACTN1 ALB FAM50B YWHAB EEF2 C20orf204 SNRPA1 HNRNPA1P10 YWHAZ ZNF540 EIF5A2 DDX39A NPM1 SEPTIN11 PKM PHB1 DDX3X CCT8 NACA HNRNPL DSTN TCP1 HSPA1B LMNA PABPC1
ANXA2 ZNF224 SYNCRIP TUBA8 DHX8 HNRNPA1 MRFAP1 DNM2 LMNB1 ACTN4 PGK2 CACYBP EEF1B2 NDUFS3 HNRNPA3 HNRNPR CBX3 FOXM1 SERBP1 CAPZA1 HSP90B1 CCDC170 KRT10 DDX39B HNRNPC
DDX3Y MDH2 TUBA3D PAF1 KRT4 HSPA8 RAD23B CCNE1 ARPC2 RPSAP15 KRT9 TUBA1A CLTB SF3A1 NONO SND1 ANKLE2 PSMC2 IHO1 PLEC YWHAH SFPQ KRT77 PDCD6IP FEN1
DDX5 THOC6 YWHAQ KRT2 KRT72 WARS1 EIF5A UFD1 CLIC4 GAPDH PLK1 ECH1 RCC1 G3BP1 SNRNP70 PDIA3 CCT6A CCDC88B KRT6A CALM2 PDIA6 HNRNPDL HNRNPH2 ENAH EEF1A1
ATP5F1A PGK1
